hsa-miR-145
Homo sapiens, Harmonizome dataset TargetScan Predicted Conserved microRNA Targets

Link: http://www.targetscan.org/cgi-bin/targetscan/vert_70/targetscan.cgi?mirg=hsa-miR-145
Set type: microRNA
Association: target gene-microRNA associations predicted using conserved miRNA seed sequences
Measurement: association by computational motif search

Genes (724):
RPL36A-HNRNPH2, REV3L, PLEKHG7, RNF170, CASZ1, EIF2AK1, ATP11AUN, NRAS, ABRACL, HNRNPH2, SEMA3A, GLIS1, OTOR, MEST, KLF5, ITGB8, ZFYVE9, ORC4, RASA2, NEDD9, KIF21A, DPH5, FLT1, DLGAP1, DOCK9,
ABHD17B, FSCN1, LRP2, YTHDF2, SRGAP2, PLCE1, PTGFR, ESCO2, DUSP6, UPF3A, ADCYAP1, PLCL2, IGSF5, FAM135A, AP2B1, UXS1, CLCN2, CRKL, GFRA1, ANO6, SPSB4, ACTG1, BLOC1S6, CLEC16A, RTKN,
MYO5A, KCNA4, NTN4, PSIP1, ZNF282, YES1, XRN1, ZNF41, TRIM2, NETO1, ELMO1, TENT2, TPM3, SPTLC2, GRB10, TRPC6, ZDHHC9, TMEM9B, SMAD5, PPP2R3A, SNX8, ENTREP2, ANGPT2, EXOC2, ST6GALNAC3,
GXYLT1, FGF5, GARRE1, HLTF, SOCS7, GGT7, SNX24, TBC1D15, CITED2, RGS7, CACNA1D, FKBP3, ADD3, TTC4, PRPSAP2, TNFRSF11B, RGPD3, APPL1, ACTB, USP31, YTHDC1, CHP1, MRPS14, LYVE1, CAPZB,
JPH1, BACH2, ADPGK, EPB41L4A, HHEX, IVNS1ABP, CAMSAP2, MPZL2, ARL5B, CFTR, CSRNP2, FLNB, VASN, PSAT1, NR4A2, MYRF, SCAMP3, INO80, GOPC, UBA6, SLC27A1, HABP4, ZNF436, RIMS1, SKP1,
PGD, KLF14, CCDC62, PALM2AKAP2, ABHD17C, PGM3, EPB41L5, ARHGAP6, UBTD2, GLIS3, SLC25A30, CRISPLD2, TLR4, CLMN, TGFBR2, PRKX, PTP4A2, ADAM17, ZBTB46, CTNNBIP1, DRG1, PAN2, EFNA3, CAMK2D, GK5,
TLL1, ABLIM2, TULP4, COXFA4, ARL6IP5, ATXN2, FNDC3B, PPP3CA, EYA4, ABR, H2AX, ADRB3, AARS1, MTX3, SLC1A2, C5orf15, PDCD4, TBC1D14, SH3BP1, SLC7A8, RSPO1, SYNE3, GCC2, SLITRK6, GJB7,
SOX9, TPM4, RREB1, PXN, HYCC1, NAV3, KDM7A, SMIM18, CACHD1, MAGI2, DAGLA, TTC14, SYT12, PRKD3, BCR, GABARAPL2, RBPMS2, SPOP, KLHL18, PBX3, GABARAPL1, NAA25, ERF, SSBP3, DLX6,
DENND4B, CLINT1, MDFIC, GET1, SRGAP1, EBF1, SSH2, ZC3H11A, FAM174B, HIPK2, SEMA6A, NUAK1, TMEM178A, SLITRK4, SPATS2, GALNT1, HIC2, EXOC8, RAPH1, ITPRIPL2, HS6ST1, SLN, KCNJ12, SMIM17, ATF1,
CORO2B, EBF3, ASCL4, CDH2, CD40, MBTD1, SBF2, RPS6KA6, NAP1L1, NET1, EPS15, DAB2, FUS, ALKBH1, CAV2, SERPINE1, KATNBL1, FUT9, DERL2, SMAD4, STMP1, ZBTB33, EFNA1, TM9SF4, SYNJ1,
PHACTR2, FLRT1, MYO1D, FNDC4, CABP1, ABCE1, FBXO34, ABCA1, C11orf58, CCZ1B, SIK2, LNPK, DNAL1, RAB11FIP4, ASPHD2, DENND5B, LPIN2, POGZ, EEA1, CAMK1D, NRARP, MYO6, TBC1D12, SIRPA, UGGT1,
RAG1, SLC5A9, CUL5, LOX, ZBTB6, ASAP2, PLA2G4A, TMOD3, HCN4, CSMD3, FLI1, SLC8A3, U2AF2, STAM, KIF3A, NEDD4L, SNX15, TMEM65, ARIH1, PHRF1, CC2D1B, IPMK, ARHGAP21, CFAP91, DPY19L4,
LMNB2, CDR2L, RNF216, ARHGAP24, TNFRSF19, FRS2, NDST3, KLHDC10, HDLBP, CARF, HOXA5, SLC25A44, EIF4E3, ERG, AREL1, DOK6, PLAGL1, NUDT21, MRGBP, FAXC, RASA1, ATP1B4, AKAP12, EIF4B, DYNC2LI1,
ATP6V0B, ZNF521, TCEA3, ERBB3, OS9, C12orf76, SNTB2, GSDMA, STX16, BTF3L4, MAP4K4, GMFB, DNAJB11, MKX, CDK6, NINL, ARF6, ZFHX4, LARP4B, DNMT3B, CSN2, PSD3, ATOSA, BIVM, ADAM19,
TGFB2, ZFYVE26, TMOD1, PODXL, ABCC1, BMP3, SORCS3, PALS1, TBC1D22B, SLC12A6, ANKRD28, ELF2, DDX46, CDC37L1, BRMS1, PCYOX1, ZFP2, RBPMS, SENP2, SMCHD1, AKIRIN2, SP3, SCARB1, UBXN4, CCNG2,
ORC2, GANAB, SLC35D1, DLC1, GPBP1, SAMD5, SNX6, FBXO45, CIRBP, SMAD3, APH1B, AGFG1, MPZL1, CABLES1, RUNX3, SLC7A1, RBM20, CCNL1, SACM1L, UBXN2A, CCN1, C14orf119, FNDC3A, ARHGAP29, UNC119B,
ARPC5, CELSR1, P4HA1, BLOC1S2, ZSWIM6, C1QL4, MEIS1, PAX3, ZCCHC2, UBE2W, MIER3, VAMP4, CD28, NFIA, PLXNA2, TRIM7, EML4, SPCS3, KLHL28, SUN1, THUMPD3, LENG8, PCBP2, TRAPPC10, NDFIP2,
FOXO1, FZD9, ECE1, ATXN7L1, STK38L, ZFPM2, MYL12A, GCLM, TET2, DDX17, HAPSTR1, FGD6, ZNF423, AUTS2, ZNF516, AP1G1, IKZF2, DHX15, PCBP4, PMP22, GIGYF1, NFIB, VCF1, MTF1, RASAL2,
STIM2, COLQ, TMEM63B, TAGLN2, KLHL15, MGAT4B, GPATCH8, PKN2, SENP1, RPS10-NUDT3, NUDT3, KPNB1, PPM1D, TLN2, BTG1, ERLIN1, TTC9, CLIP1, ADAMTS5, TSPAN6, FBXO40, TMEM94, RBM47, RPS6KB1, NT5C3A,
UBALD2, PDGFD, EXOC5, ARHGAP12, IPO7, PHACTR4, UBN2, ZBTB8A, TRIM52, NFE2L1, FAM107B, COL4A3, MBD2, KANK2, MOB3B, PLAGL2, CCDC120, ZNF329, NCALD, TMEM167A, ATP1A2, USP32, ROCK1, RGS3, KIAA0930,
NCSTN, MDFI, FZD4, GNB1, MAP3K11, MAP9, NXPE3, MYCN, MAP4K2, RAPGEF2, USP37, AP3M2, SMCR8, ANTXR2, EPN3, ZBTB10, ZFYVE1, PLXND1, UBL3, RAB5C, MAK16, SRGAP3, UTY, SNX27, YWHAG,
POGK, ZHX2, EIF4A2, FXR1, RBM3, KLF4, AGPAT3, DPYSL2, NFATC1, CPEB1, ETS2, QSER1, PAQR9, SMARCA5, INHBB, CACNB2, MRTFB, AFF3, NAMPT, PCYT1B, RRP7A, CFL2, NEGR1, XYLT1, NECTIN1,
MAP2K4, SP8, CCDC25, GIT1, CAMKK1, RASSF2, GDNF, LHFPL2, ALDH1A3, IPPK, NAA30, CRK, KCNH1, SWAP70, GJA5, ACSL4, ALS2, PSMF1, APPBP2, MAP3K2, CRTC1, MICAL3, KIAA0319L, ZBTB43, ADGRD1,
HOXB6, NSUN4, FZD7, TOMM40L, SLC16A2, ELK4, NPDC1, TNFSF13, PAK4, ARID2, ETS1, MAP3K3, ULK3, SLC45A3, NRIP3, ELOF1, PPP6C, ATRX, RAD18, TMEM123, PHF20, MEGF11, NAA50, AMOTL2, ZEB2,
ZFHX2, SMIM15, ADAMTS2, KCNA1, ACVR2A, LDB1, RHBDD1, ELL2, FBXO28, SPTY2D1, SULF1, SP7, ERBB4, SH3BGRL2, USP46, SNTB1, MCF2L, CPSF6, KCTD2, BRWD3, PPP1R9B, ZNF512B, MTR, TNFSF12-TNFSF13, SMAD2,
MID1, UHMK1, RLIM, HMGB3, ZNF704, ACVR1B, EYA3, LRRC8B, SLC35E1, PRR18, DAG1, TFRC, THRAP3, RCOR1, ZNF740, ABCG4, ONECUT2, PDE7B, UBE2Z, GPR137C, UBTF, DYRK1A, KDM1B, ARHGAP26, SAP30L,
ARHGAP5, DACH1, PTPN3, ARHGEF9, TMEM135, TAOK1, MTDH, SNRNP48, ZDHHC8, PURA, SNPH, BSN, VGLL4, ADRA2B, PAFAH1B2, NEXMIF, VAPA, ATXN7L3, MOSMO, SOX11, SLC38A2, NUDT4, TENT4B, NUFIP2, EFNB3,
POTEM, PARVA, KPNA1, PPP1R9A, IRS1, LARP4, MAF, VANGL1, CNOT6L, ARHGEF12, SERINC5, FXN, KLHL6, BAZ2A, SLC25A36, RC3H1, BCAT1, WWC2, ITPR2, RAB14, PHF21A, E2F3, ERP44, EIF4EBP2, ZC3HAV1,
SEC62, CAPRIN1, CTNND1, INO80D, SP1, RTL10, KCNN3, CCND2, TSHZ2, PEAK1, CREB5, PEG10, QKI, IGF1R, LASP1, SMC1A, SIKE1, DCP2, PLXDC1, ANKRD52, RNF169, TCF4, VSTM4, ETNK1
